Compound: ZILEUTON
Species: Homo sapiens
Database: DSigDB
Evidence: ChEMBL activity

Targets (7):
- MMP2 (matrix metallopeptidase 2)
- CYP2C9 (cytochrome P450 family 2 subfamily C member 9)
- CYP2D6 (cytochrome P450 family 2 subfamily D member 6 (gene/pseudogene))
- MMP12 (matrix metallopeptidase 12)
- CYP2C19 (cytochrome P450 family 2 subfamily C member 19)
- ALOX5 (arachidonate 5-lipoxygenase)
- CYP3A4 (cytochrome P450 family 3 subfamily A member 4)
